AMOXAPINE
Homo sapiens, Probes & Drugs

Targets (79):
- ADORA3 (adenosine A3 receptor): biochemical pActivity 4.85
- ADRA1A (adrenoceptor alpha 1A): antagonist; biochemical pActivity 6.94; cellular pActivity 5.28
- ADRA1B (adrenoceptor alpha 1B): biochemical pActivity 7.09
- ADRA1D (adrenoceptor alpha 1D): cellular pActivity 6.66
- ADRA2A (adrenoceptor alpha 2A): antagonist; biochemical pActivity 5.17; cellular pActivity 6.1
- ADRA2B (adrenoceptor alpha 2B): biochemical pActivity 5.96; cellular pActivity 6.42
- ADRA2C (adrenoceptor alpha 2C): biochemical pActivity 5.51; cellular pActivity 5.92
- ADRB2 (adrenoceptor beta 2): biochemical pActivity 5.57
- ALDH1A1 (aldehyde dehydrogenase 1 family member A1): biochemical pActivity 4.4
- AVPR2 (arginine vasopressin receptor 2): biochemical pActivity 4.62
- CACNA1B (calcium voltage-gated channel subunit alpha1 B): cellular pActivity 4.57
- CHRM1 (cholinergic receptor muscarinic 1): antagonist; biochemical pActivity 5.77; cellular pActivity 6.23
- CHRM2 (cholinergic receptor muscarinic 2): biochemical pActivity 5.45; cellular pActivity 5.8
- CHRM3 (cholinergic receptor muscarinic 3): biochemical pActivity 5.51; cellular pActivity 6.08
- CHRM4 (cholinergic receptor muscarinic 4): biochemical pActivity 5.1; cellular pActivity 6.19
- CHRM5 (cholinergic receptor muscarinic 5): biochemical pActivity 5.78; cellular pActivity 6.14
- CYP1A2 (cytochrome P450 family 1 subfamily A member 2): biochemical pActivity 5.4
- CYP2D6 (cytochrome P450 family 2 subfamily D member 6 (gene/pseudogene)): biochemical pActivity 5.4; cellular pActivity 5.0
- CYP3A4 (cytochrome P450 family 3 subfamily A member 4): biochemical pActivity 4.8
- DRD1 (dopamine receptor D1): antagonist; biochemical pActivity 6.73; cellular pActivity 6.56
- DRD2 (dopamine receptor D2): antagonist; biochemical pActivity 6.92; cellular pActivity 6.94
- DRD3 (dopamine receptor D3): antagonist; biochemical pActivity 7.25; cellular pActivity 7.1
- DRD4 (dopamine receptor D4): antagonist; biochemical pActivity 7.29; cellular pActivity 7.47
- DRD5 (dopamine receptor D5): biochemical pActivity 6.32
- FTL (ferritin light chain): biochemical pActivity 4.4
- GABRA1 (gamma-aminobutyric acid type A receptor subunit alpha1): antagonist
- GABRA2 (gamma-aminobutyric acid type A receptor subunit alpha2): binding agent
- GABRA3 (gamma-aminobutyric acid type A receptor subunit alpha3): binding agent
- GABRA4 (gamma-aminobutyric acid type A receptor subunit alpha4): binding agent
- GABRA5 (gamma-aminobutyric acid type A receptor subunit alpha5): binding agent
- GABRA6 (gamma-aminobutyric acid type A receptor subunit alpha6): binding agent
- GABRB1 (gamma-aminobutyric acid type A receptor subunit beta1): binding agent
- GABRB2 (gamma-aminobutyric acid type A receptor subunit beta2): binding agent
- GABRB3 (gamma-aminobutyric acid type A receptor subunit beta3): binding agent
- GABRD (gamma-aminobutyric acid type A receptor subunit delta): binding agent
- GABRE (gamma-aminobutyric acid type A receptor subunit epsilon): binding agent
- GABRG1 (gamma-aminobutyric acid type A receptor subunit gamma1): binding agent
- GABRG2 (gamma-aminobutyric acid type A receptor subunit gamma2): binding agent
- GABRG3 (gamma-aminobutyric acid type A receptor subunit gamma3): binding agent
- GABRP (gamma-aminobutyric acid type A receptor subunit pi): binding agent
- GABRQ (gamma-aminobutyric acid type A receptor subunit theta): binding agent
- HIF1A (hypoxia inducible factor 1 subunit alpha): biochemical pActivity 5.1
- HRH1 (histamine receptor H1): antagonist; biochemical pActivity 7.17; cellular pActivity 7.0
- HRH2 (histamine receptor H2): biochemical pActivity 6.55
- HRH4 (histamine receptor H4): binding agent; biochemical pActivity 5.3
- HTR1A (5-hydroxytryptamine receptor 1A): antagonist; biochemical pActivity 5.42; cellular pActivity 6.66
- HTR1B (5-hydroxytryptamine receptor 1B): antagonist
- HTR2A (5-hydroxytryptamine receptor 2A): antagonist; biochemical pActivity 8.77; cellular pActivity 8.78
- HTR2B (5-hydroxytryptamine receptor 2B): antagonist; biochemical pActivity 8.12; cellular pActivity 8.0
- HTR2C (5-hydroxytryptamine receptor 2C): antagonist; biochemical pActivity 7.96; cellular pActivity 8.56
- HTR3A (5-hydroxytryptamine receptor 3A): antagonist; biochemical pActivity 6.31
- HTR5A (5-hydroxytryptamine receptor 5A): biochemical pActivity 6.21
- HTR6 (5-hydroxytryptamine receptor 6): antagonist; biochemical pActivity 7.3; cellular pActivity 7.29
- HTR7 (5-hydroxytryptamine receptor 7): antagonist; biochemical pActivity 6.27
- KCNH2 (potassium voltage-gated channel subfamily H member 2): biochemical pActivity 4.71
- KDM4E (lysine demethylase 4E): biochemical pActivity 4.85
- KMT2A (lysine methyltransferase 2A): biochemical pActivity 4.95
- LMNA (lamin A/C): biochemical pActivity 4.85
- MEN1 (menin 1): biochemical pActivity 4.95
- MTOR (mechanistic target of rapamycin kinase): cellular pActivity 4.61
- NFKB1 (nuclear factor kappa B subunit 1): biochemical pActivity 4.8
- NFO: biochemical pActivity 4.6
- NPSR1 (neuropeptide S receptor 1): biochemical pActivity 4.5
- OPRD1 (opioid receptor delta 1): biochemical pActivity 5.54
- OPRK1 (opioid receptor kappa 1): biochemical pActivity 5.29
- OPRM1 (opioid receptor mu 1): biochemical pActivity 5.15
- PDE4D (phosphodiesterase 4D): biochemical pActivity 5.09
- PMP22 (peripheral myelin protein 22): biochemical pActivity 4.57
- SLC6A2 (solute carrier family 6 member 2): inhibitor; biochemical pActivity 7.89; cellular pActivity 7.86
- SLC6A3 (solute carrier family 6 member 3): binding agent; biochemical pActivity 5.03
- SLC6A4 (solute carrier family 6 member 4): inhibitor; biochemical pActivity 7.74; cellular pActivity 7.61; drug target
- SMN1 (survival of motor neuron 1, telomeric): biochemical pActivity 5.05
- SULT1A1 (sulfotransferase family 1A member 1): biochemical pActivity 4.46
- TACR1 (tachykinin receptor 1): biochemical pActivity 5.57
- TDP1 (tyrosyl-DNA phosphodiesterase 1): biochemical pActivity 8.0
- THPO (thrombopoietin): biochemical pActivity 5.0
- THRB (thyroid hormone receptor beta): biochemical pActivity 4.6
- TP53 (tumor protein p53): biochemical pActivity 4.9
- TSHR (thyroid stimulating hormone receptor): biochemical pActivity 4.8
